# chondrocyte proliferation (GO:0035988)

Organism: Mus musculus
Source: miEAA, GO Annotations indirect mature

microRNAs (28):
- mmu-miR-741-3p
- mmu-miR-99a-5p
- mmu-miR-692
- mmu-miR-26a-5p
- mmu-miR-297a-5p
- mmu-miR-340-5p
- mmu-miR-362-3p
- mmu-miR-714
- mmu-miR-882
- mmu-miR-33-5p
- mmu-miR-101b-3p
- mmu-miR-100-5p
- mmu-miR-223-3p
- mmu-miR-26a-1-3p
- mmu-miR-329-3p
- mmu-miR-122-5p
- mmu-miR-3473a
- mmu-miR-199a-5p
- mmu-miR-9-5p
- mmu-miR-15a-5p
- mmu-miR-214-3p
- mmu-miR-3473c
- mmu-miR-5128
- mmu-miR-425-5p
- mmu-miR-99b-5p
- mmu-miR-196a-5p
- mmu-miR-185-5p
- mmu-let-7a-5p
